Transcription factor: ZNF251 (zinc finger protein 251)
Species: Homo sapiens
Database: ChEA3 tissue library, osteoblast
Content: genes co-expressed with the factor in samples of this tissue

Co-expressed genes (300):
CCNL2, RBM5, SRSF11, SEC31B, OGT, ZNF224, NRBP2, ADCY6, AHSA2P, RP4-800G7.2, DCAF8, CSAD, RNPC3, ZNF767P, SMARCD3, POGZ, FNBP4, PNISR, ZNF248, PRPF39, SUPT7L, ACAD11, INHA, GABBR1, AF011889.5,
APBB3, ZNF577, IZUMO4, FHIP1B, TBC1D3B, LENG8, ZNF418, EP400P1, CCDC146, MZF1, MMP25, COLQ, HERC2P2, ZFC3H1, TTLL3, MAN2C1, CREBZF, RP11-419C5.2, LDLRAD2, PPIEL, RGL4, BTBD19, RP11-949J7.8, INTS3, SPIN3,
ZNF862, DMTF1, ADAMTS13, IL18BP, PAN2, MSL1, GNB3, PARP6, ZNF211, PTPRM, SAXO4, ADAMTS10, EZH1, PJVK, TTC14, FAM219B, RHBDL1, GOLGA8B, NSUN5P1, LTB4R2, ZNF337, ZNF10, PHLDB1, ZNF783, ZNF84,
RBM39, CLK2, ACAP3, LTB4R, MARCHF6, STX16, ZNF302, LCAT, RP11-793H13.10, RP11-295P9.13, CRYGS, ZNF514, ZNF276, ZNF692, TTC17, OSBPL7, CD27, TRIM52, TUBGCP6, ABCC5, CALML6, TMEM175, OVGP1, WSB1, GLI4,
CYP2E1, MAN2A2, ZNF83, SUN1, TBC1D3L, LUC7L, CEACAM19, OGA, ARPC4-TTLL3, PIGG, IFITM10, RBM33, AGAP4, POMT1, DCAF5, RABL2A, SLC25A27, GTF2I, GON4L, TBC1D3P5, IFFO1, NKTR, TNFRSF25, SS18, MYSM1,
DDX17, PRMT2, ARGLU1, RSRP1, MASP2, PON2, NXF1, GTF2IP1, RNF146, SLC23A3, RRN3P1, PKD1P6, RBM6, VAMP1, WDR27, GOLGA6L5P, RCOR3, HERC2P9, PILRB, NBPF12, THBS3, MTMR11, ASIC3, ZNF655, AMT,
RNF103, RP13-104F24.1, STAG3L5P, AC138969.4, DDX5, SLC12A4, FAM156A, CYP2D6, GBA2, AGAP6, DMPK, RP11-411B6.6, ASB16, POLG2, SLC46A3, KLC1, STK36, MBD1, TUBG2, SGSM2, ABCA2, ZDHHC17, QRICH2, PCMTD2, CATSPERE,
ZBTB48, ZNF182, STAG3, KHDC4, FBXO9, DENND6B, NPIPB4, AP1G2, ZNF419, NEIL1, COL11A2, TBC1D20, YJEFN3, NFAT5, HCN3, BEST4, ZNF160, IFT80, GOLGA8A, ZKSCAN8, TNK2, FAN1, ITFG1, RP11-927P21.5, KLHDC1,
ANKZF1, PRSS53, ZMAT3, WDR11, SPPL2B, NPIPA1, S100A1, CDK5RAP3, RP11-632K20.7, RP11-33O4.2, GLT8D1, CRIPAK, BDH2, TBC1D10C, ZNF846, LHX4, RP11-384K6.6, GPR173, UBXN4, TREX2, ZNF117, UBE2Q2P1, DMWD, TTC13, TBC1D29P,
HPX, ABI2, GPT, TMEM63A, CRAMP1, NPHP3, PABPC1L, MUC1, EME2, CAMTA2, HSF4, CICP14, GSDMB, IDUA, NBPF15, HP1BP3, ZFYVE21, CATSPERH, NPEPPS, LY6G5B, DGKA, WASH5P, BTN2A3P, ITIH4, GPBP1L1,
GCNA, UBE2G2, MAPK8IP3, NT5C2, PKD2, SLC44A2, SPG7, EIF4A2, RNF207, RPL32P3, POLI, SH3YL1, TMPRSS9, CTD-2623N2.3, PKD1P1, DUSP8P5, PLAGL1, PKD1, SRRM2, TMEM178A, FYRD1, RP11-574K11.31, CD46, LPAR2, TEN1-CDK3,
LTBP3, ZNF528, MATCAP1, SUGP2, MTERF2, NSD3, NPR2, KIAA0753, NPDC1, ZNF404, GLIS2, FBN1, NBPF11, HECTD4, MBD6, BIVM, PLXNA3, CCDC120, NISCH, RRAGB, MRPS31P5, KIAA0319L, ZKSCAN1, SFSWAP, AC234582.1
